GO term: phosphotransferase activity, nitrogenous group as acceptor
Species: Danio rerio
Database: Gene Ontology annotations
Description: Catalysis of the transfer of a phosphorus-containing group from one compound (donor) to a nitrogenous group (acceptor).
Identifier: GO:0016775
Parent terms: is a transferase activity, transferring phosphorus-containing groups
Child terms with annotated genes: creatine kinase activity (3); protein histidine kinase activity (1)
Aspect: molecular function
Evidence codes: IEA electronic annotation

Genes annotated directly (3):
- ckba (creatine kinase, brain a): enables, IEA
- ckma (creatine kinase, M-type a): enables, IEA
- ckmt2a (creatine kinase, mitochondrial 2a (sarcomeric)): enables, IEA

Further genes annotated to more specific terms (1):
- nme2b.1 (NME/NM23 nucleoside diphosphate kinase 2b, tandem duplicate 1)
